Organism: Homo sapiens
Source: Harmonizome dataset GO Biological Process Annotations 2025
Set type: biological process
Association: gene-biological process associations from curated gene annotations
Measurement: association by literature curation

Genes (28):
CDC73, COLEC12, CPSF2, CPSF3, CPSF6, CPSF7, CSTF2, CSTF3, LEO1, LSM10, LSM11, MBLAC1, NCBP1, NCBP2, NUDT21, PAF1, PAPOLA, PCF11, RPRD1A, RPRD1B, RPRD2, SLBP, SSU72, TENT2, TENT4B,
TUT1, ZCCHC8, ZNF473

Gene list: mRNA 3'-end processing
Any process involved in forming the mature 3' end of an mRNA molecule. (Gene Ontology, GO_0031124)
Link: http://amigo.geneontology.org/amigo/term/GO:0031124
